Organism: Sus scrofa
Source: Gene Ontology annotations
Aspect: biological process
Evidence codes: IEA electronic annotation; ISS sequence or structural similarity

Genes annotated directly (1):
- PRKAA1 (protein kinase AMP-activated catalytic subunit alpha 1): involved in, ISS

Genes annotated directly: involved in, IEA (7):
INS, ENPP7, POLD1, APOE, NR1H4, DGAT1, ABCD1

GO term: fatty acid homeostasis
Any process involved in the maintenance of an internal steady state of fatty acid within an organism or cell.
Identifier: GO:0055089
Parent terms: is a lipid homeostasis
